Organism: Homo sapiens
Source: Enrichr library Virus-Host PPI P-HIPSTer 2020
Set type: human proteins that interact, or are predicted to interact, with a virus or viral protein
Resource: http://phipster.org/

Genes (15):
ATM, BRCA1, ELAVL1, ESR1, NR3C1, PCNA, RB1, STAT1, TERF1, TERF2, YWHAB, YWHAE, YWHAG, YWHAQ, YWHAZ

Gene list: Human Respiratory syncytial virus 9320 L
